microRNA set: mmu04360 Axon guidance
Species: Mus musculus
Database: miEAA, miRWalk Pathways mature

microRNAs (40):
mmu-let-7b-5p, mmu-miR-124-3p, mmu-miR-133a-3p, mmu-miR-133a-5p, mmu-miR-134-5p, mmu-miR-136-5p, mmu-mir-137, mmu-miR-140-5p, mmu-miR-148a-3p, mmu-miR-149-5p, mmu-miR-150-5p, mmu-miR-155-5p, mmu-miR-15a-5p, mmu-miR-17-5p, mmu-miR-181a-5p, mmu-miR-190a-5p, mmu-miR-19b-3p, mmu-miR-1a-3p, mmu-miR-200a-3p, mmu-miR-206-3p, mmu-miR-210-3p, mmu-miR-223-3p, mmu-miR-24-3p, mmu-miR-26a-5p, mmu-miR-27b-3p,
mmu-miR-297a-5p, mmu-miR-301b-3p, mmu-miR-30e-5p, mmu-miR-324-3p, mmu-miR-340-5p, mmu-miR-34b-5p, mmu-miR-362-5p, mmu-miR-425-5p, mmu-miR-449a-5p, mmu-miR-451a, mmu-miR-511-3p, mmu-miR-541-5p, mmu-miR-758-3p, mmu-miR-7b-5p, mmu-miR-9-5p
